Set: 15845616-SuppTable2
Species: Homo sapiens
Database: Harmonizome dataset GeneSigDB Published Gene Signatures
Study: PMID:15845616
Link: http://genesigdb.org/genesigdb/signaturedetail.jsp?signatureId=15845616-SuppTable2
Set type: PubMedID
Association: gene-PubMedID associations by PubMedID of publication reporting gene signature
Measurement: association by data aggregation

Genes (91):
- ADAM3A (ADAM metallopeptidase domain 3A (pseudogene))
- CNTN1 (contactin 1)
- USP14 (ubiquitin specific peptidase 14)
- MYCN (MYCN proto-oncogene, bHLH transcription factor)
- TOP2A (DNA topoisomerase II alpha)
- ATP1B1 (ATPase Na+/K+ transporting subunit beta 1)
- CDH16 (cadherin 16)
- MAPRE1 (microtubule associated protein RP/EB family member 1)
- CTSD (cathepsin D)
- BMP10 (bone morphogenetic protein 10)
- PACRG (parkin coregulated)
- PLAT (plasminogen activator, tissue type)
- HELLS (helicase, lymphoid specific)
- IL18R1 (interleukin 18 receptor 1)
- PFN2 (profilin 2)
- LRP2 (LDL receptor related protein 2)
- CTSC (cathepsin C)
- COL1A1 (collagen type I alpha 1 chain)
- UBE2T (ubiquitin conjugating enzyme E2 T)
- SELENOP (selenoprotein P)
- DHCR24 (24-dehydrocholesterol reductase)
- RPL29 (ribosomal protein L29)
- NACC2 (NACC family member 2)
- ACTN1 (actinin alpha 1)
- PTH1R (parathyroid hormone 1 receptor)
- ASL (argininosuccinate lyase)
- LBP (lipopolysaccharide binding protein)
- GAP43 (growth associated protein 43)
- LOC100129361
- COL3A1 (collagen type III alpha 1 chain)
- SLC23A1 (solute carrier family 23 member 1)
- CPXM2 (carboxypeptidase X, M14 family member 2)
- S100G (S100 calcium binding protein G)
- RALGPS2 (Ral GEF with PH domain and SH3 binding motif 2)
- ADAMTS1 (ADAM metallopeptidase with thrombospondin type 1 motif 1)
- PDZK1IP1 (PDZK1 interacting protein 1)
- PFKFB3 (6-phosphofructo-2-kinase/fructose-2,6-biphosphatase 3)
- ECT2 (epithelial cell transforming 2)
- PKHD1 (PKHD1 ciliary IPT domain containing fibrocystin/polyductin)
- COCH (cochlin)
- FN1 (fibronectin 1)
- CXCL14 (C-X-C motif chemokine ligand 14)
- MKI67 (marker of proliferation Ki-67)
- SSX2IP (SSX family member 2 interacting protein)
- PLA2G10 (phospholipase A2 group X)
- TP53BP1 (tumor protein p53 binding protein 1)
- RNASE1 (ribonuclease A family member 1, pancreatic)
- CLCA3P (chloride channel accessory 3, pseudogene)
- INMT (indolethylamine N-methyltransferase)
- MCM3 (minichromosome maintenance complex component 3)
- CLDN3 (claudin 3)
- HDC (histidine decarboxylase)
- ID1 (inhibitor of DNA binding 1)
- NUSAP1 (nucleolar and spindle associated protein 1)
- DMPK (DM1 protein kinase)
- HIF1A (hypoxia inducible factor 1 subunit alpha)
- PTPRK (protein tyrosine phosphatase receptor type K)
- ARL4C (ARF like GTPase 4C)
- SLC39A4 (solute carrier family 39 member 4)
- KTN1 (kinectin 1)
- TYMS (thymidylate synthetase)
- CKS2 (CDC28 protein kinase regulatory subunit 2)
- CALB1 (calbindin 1)
- ACTA1 (actin alpha 1, skeletal muscle)
- CTNND2 (catenin delta 2)
- COL18A1 (collagen type XVIII alpha 1 chain)
- F5 (coagulation factor V)
- GZMH (granzyme H)
- MSX2 (msh homeobox 2)
- H19 (H19 imprinted maternally expressed transcript)
- FOLH1 (folate hydrolase 1)
- PTGR1 (prostaglandin reductase 1)
- PLA2G7 (phospholipase A2 group VII)
- KDELR3 (KDEL endoplasmic reticulum protein retention receptor 3)
- SEC23B (SEC23 homolog B, COPII component)
- EXO1 (exonuclease 1)
- KCND2 (potassium voltage-gated channel subfamily D member 2)
- GALM (galactose mutarotase)
- CFTR (CF transmembrane conductance regulator)
- PKDCC (protein kinase domain containing, cytoplasmic)
- DTL (denticleless E3 ubiquitin protein ligase adapter)
- GAS5 (growth arrest specific 5)
- PCLAF (PCNA clamp associated factor)
- ISLR (immunoglobulin superfamily containing leucine rich repeat)
- CCND1 (cyclin D1)
- GDF10 (growth differentiation factor 10)
- SULT1D1P (sulfotransferase family 1D member 1, pseudogene)
- CLDN4 (claudin 4)
- S100A6 (S100 calcium binding protein A6)
- KCNQ1 (potassium voltage-gated channel subfamily Q member 1)
- MBTD1 (mbt domain containing 1)
